Relations of Homo sapiens HOXC8 in MSigDB transcription factor motif sets, through Pathway Commons

HOXC8 has its expression controlled by FOXC1; FOXF2; FOXO1; FOXO4; GFI1; LEF1; MAZ; PAX4; SRY; TFCP2.